endonucleolytic cleavage in 5'-ETS of tricistronic rRNA transcript (SSU-rRNA, 5.8S rRNA, LSU-rRNA) (GO:0000480)
Homo sapiens, miEAA, GO Annotations indirect mature

microRNAs (126):
- hsa-let-7a-5p
- hsa-let-7b-5p
- hsa-let-7c-5p
- hsa-let-7d-5p
- hsa-let-7e-5p
- hsa-let-7f-5p
- hsa-let-7g-5p
- hsa-let-7i-5p
- hsa-miR-1207-5p
- hsa-miR-1227-3p
- hsa-miR-1234-3p
- hsa-miR-124-3p
- hsa-miR-1268a
- hsa-miR-1268b
- hsa-miR-1276
- hsa-miR-1281
- hsa-miR-150-5p
- hsa-miR-16-5p
- hsa-miR-1827
- hsa-miR-186-3p
- hsa-miR-186-5p
- hsa-miR-193b-3p
- hsa-miR-196a-5p
- hsa-miR-1972
- hsa-miR-200b-3p
- hsa-miR-200c-3p
- hsa-miR-202-3p
- hsa-miR-2278
- hsa-miR-24-3p
- hsa-miR-30a-5p
- hsa-miR-3202
- hsa-miR-325
- hsa-miR-328-3p
- hsa-miR-34a-5p
- hsa-miR-3529-5p
- hsa-miR-3613-3p
- hsa-miR-3677-5p
- hsa-miR-3689d
- hsa-miR-371a-5p
- hsa-miR-371b-5p
- hsa-miR-372-5p
- hsa-miR-373-5p
- hsa-miR-374c-5p
- hsa-miR-377-5p
- hsa-miR-379-5p
- hsa-miR-382-3p
- hsa-miR-3918
- hsa-miR-3927-3p
- hsa-miR-3973
- hsa-miR-429
- hsa-miR-4458
- hsa-miR-4466
- hsa-miR-4482-3p
- hsa-miR-4500
- hsa-miR-4524b-3p
- hsa-miR-4533
- hsa-miR-4640-5p
- hsa-miR-4649-3p
- hsa-miR-4694-3p
- hsa-miR-4722-3p
- hsa-miR-4722-5p
- hsa-miR-4726-5p
- hsa-miR-4727-5p
- hsa-miR-4736
- hsa-miR-4755-3p
- hsa-miR-4763-3p
- hsa-miR-4768-3p
- hsa-miR-4769-3p
- hsa-miR-5004-3p
- hsa-miR-5006-5p
- hsa-miR-5093
- hsa-miR-548a-3p
- hsa-miR-548an
- hsa-miR-548ar-3p
- hsa-miR-548av-5p
- hsa-miR-548az-3p
- hsa-miR-548c-3p
- hsa-miR-548e-3p
- hsa-miR-548f-3p
- hsa-miR-548k
- hsa-miR-550b-2-5p
- hsa-miR-5582-3p
- hsa-miR-5582-5p
- hsa-miR-585-3p
- hsa-miR-6086
- hsa-miR-6132
- hsa-miR-6134
- hsa-miR-614
- hsa-miR-615-3p
- hsa-miR-616-5p
- hsa-miR-628-3p
- hsa-miR-6501-3p
- hsa-miR-6510-5p
- hsa-miR-655-3p
- hsa-miR-665
- hsa-miR-6727-3p
- hsa-miR-6735-3p
- hsa-miR-6747-3p
- hsa-miR-675-5p
- hsa-miR-6752-3p
- hsa-miR-6778-3p
- hsa-miR-6801-3p
- hsa-miR-6808-5p
- hsa-miR-6810-3p
- hsa-miR-6817-5p
- hsa-miR-6818-3p
- hsa-miR-6828-5p
- hsa-miR-6831-5p
- hsa-miR-6836-5p
- hsa-miR-6840-3p
- hsa-miR-6851-5p
- hsa-miR-6880-5p
- hsa-miR-6893-5p
- hsa-miR-6895-5p
- hsa-miR-7107-5p
- hsa-miR-7150
- hsa-miR-7159-3p
- hsa-miR-7160-5p
- hsa-miR-744-5p
- hsa-miR-7847-3p
- hsa-miR-7977
- hsa-miR-8054
- hsa-miR-8084
- hsa-miR-890
- hsa-miR-940
- hsa-miR-98-5p
